Organism: Homo sapiens
Source: Harmonizome dataset WikiPathways Pathways 2024
Set type: pathway
Association: protein-pathway associations from curated pathways
Measurement: association by literature curation

Genes (21):
- CDK5 (cyclin dependent kinase 5)
- DBH (dopamine beta-hydroxylase)
- DCTN1 (dynactin subunit 1)
- DCTN2 (dynactin subunit 2)
- DCTN3 (dynactin subunit 3)
- DCTN4 (dynactin subunit 4)
- DCTN5 (dynactin subunit 5)
- DCTN6 (dynactin subunit 6)
- DDC (dopa decarboxylase)
- DISC1 (DISC1 scaffold protein)
- DYNC1H1 (dynein cytoplasmic 1 heavy chain 1)
- NDEL1 (nudE neurodevelopment protein 1 like 1)
- PAFAH1B1 (platelet activating factor acetylhydrolase 1b regulatory subunit 1)
- PPP2CA (protein phosphatase 2 catalytic subunit alpha)
- TH (tyrosine hydroxylase)
- YWHAB (tyrosine 3-monooxygenase/tryptophan 5-monooxygenase activation protein beta)
- YWHAE (tyrosine 3-monooxygenase/tryptophan 5-monooxygenase activation protein epsilon)
- YWHAG (tyrosine 3-monooxygenase/tryptophan 5-monooxygenase activation protein gamma)
- YWHAH (tyrosine 3-monooxygenase/tryptophan 5-monooxygenase activation protein eta)
- YWHAQ (tyrosine 3-monooxygenase/tryptophan 5-monooxygenase activation protein theta)
- YWHAZ (tyrosine 3-monooxygenase/tryptophan 5-monooxygenase activation protein zeta)

Gene list: 17p13 3 YWHAE copy number variation
Link: https://www.wikipathways.org/pathways/WP5376.html
